GO term: protein complex oligomerization
Species: Rattus norvegicus
Database: Gene Ontology annotations
Description: The process of creating protein oligomers, compounds composed of a small number, usually between three and ten, of component monomers; protein oligomers may be composed of different or identical monomers. Oligomers may be formed by the polymerization of a number of monomers or the depolymerization of a large protein polymer.
Identifier: GO:0051259
Synonyms: protein oligomer assembly; protein oligomer formation; protein oligomerization
Parent terms: is a protein-containing complex assembly
Child terms with annotated genes: protein hexamerization (16); protein homooligomerization (217); protein tetramerization (102); protein heterooligomerization (33); protein trimerization (20)
Aspect: biological process
Evidence codes: IDA direct assay; IEA electronic annotation; IMP mutant phenotype; ISO sequence orthology; ISS sequence or structural similarity

Genes annotated directly (10):
- Adcy8 (adenylate cyclase 8): involved in, IDA PMID:19158400
- Bok (BCL2 family apoptosis regulator BOK): involved in, ISS; IEA; ISO
- Chp1 (calcineurin-like EF-hand protein 1): involved in, IDA PMID:21543739
- Hscb (HscB mitochondrial iron-sulfur cluster co-chaperone): involved in, IEA
- Ifih1 (interferon induced with helicase C domain 1): acts upstream of or within, ISO | involved in, IEA
- Kcna5 (potassium voltage-gated channel subfamily A member 5): involved in, IMP PMID:12127166
- Sting1 (stimulator of interferon response cGAMP interactor 1): acts upstream of, ISO | involved in, IEA; ISO
- Stoml2 (stomatin like 2): involved in, ISS; IEA; ISO
- Syt1 (synaptotagmin 1): involved in, IDA PMID:24973220
- Zc3h12a (zinc finger CCCH type containing 12A): involved in, ISS; IEA; ISO

Genes annotated directly: involved in, ISS; ISO (4):
Dnm1l Nol3 Slc31a1 Snupn

Genes annotated directly: involved in, IEA; ISO (4):
Blm, Cldn1, Mcu, Znhit6

Genes annotated directly: involved in, ISO (9):
Oas1a, Wdcp, Opa1, Fth1, Hgsnat, Cd247, Best1, Snca, Tmem70

Further genes annotated to more specific terms (264):
Kcnf1, P2rx3, Otol1, Mlkl, Lzts3, Slc22a1, Arc, Kctd16, Aqp10, Kcnv2, Kcng3, Chmp2a, Cyren, Pycard, Rom1, Rbmxl1, Grin1, Zfp746, Ripk2, Prf1, Peg10, Rhot1, Ect2, Tspyl5, Palb2,
P2rx7, Itln1, Trpm2, Nsf, Syp, Gbp5, Hsd17b8, Kcnd1, Cep57, Aqp5, Ikzf4, Aldoa, Fus, Mavs, Gnmt, Trpm3, Kcnt1, Cd2ap, Kctd3, Prnd, Als2, Trim72, Mcur1, Fignl1, Crtc2,
Kcnc4, Krt1, Cbr4, Kctd21, Tifa, Ins2, Mospd2, Cutc, Stk3, Fkrp, Col1a2, B2m, Shmt2, Aldh9a1, Sod2, Trpm6, Kcna2, Kctd7, Kctd1, Kctd4, Kcnc1, Kctd14, Hcn1, Cby1, Mapt,
Scara5, Clybl, Tdo2, Kctd6, Prnp, Nme3, Lrrc8a, Itpr3, Card9, Trpv5, Alad, Upb1, Trpv6, Steap4, Comp, Pxdn, Shkbp1, Vstm5, Kcng4, Usp16, Mpp2, Kctd12, Alox5ap, Kctd11, Arhgap27,
Cd74, Kcnb2, Twnk, Nme4, Ugdh, Calhm3, Bcl10, Trpa1, Lrrc8d, Tmem120b, Pdcd6ip, Ms4a1, Tgm2, Iapp, Acot13, Ripor2, Ehd1, Krt10, App, Elavl1, Cdadc1, Kcns2, Kcng1, Itpr1, Kctd12b,
Kcnb1, Farsa, Nlrp1a, Stk4, Pnpt1, RT1-M3-1, Kctd15, Pkd1, Tnfaip1, Nlrp6, Cth, Sgta, Dnm1, Kctd8, Kctd10, Kctd18, Apip, Gls, Glra3, Tk1, Yme1l1, Nudt21, Crtc1, Kcna3, Crtc3,
Kcnv1, Slc22a6, Col6a1, Evl, Kcna4, Gsdmd, Polq, Mat1a, Kcnd2, Grin2b, Acacb, Prph2, G3bp2, Samhd1, Samd1, Rab11fip3, Appl2, Zbtb1, Nlrc4, Tmem120a, Jmjd6, Trpv1, Slc1a5, Kcna1, Rrm1,
Cpsf6, Rrm2, Gria2, Rs1, Trpm7, Osbpl2, Aldh1a3, Nlrp3, Letm1, Card11, Trpm1, Kcnc3, Slc1a2, Atl3, Ugt1a1, Ryr1, Trpm4, Basp1, Acaca, Kcna6, Aldh1a2, Sycp1, Kctd9, Nme1, Kcna10,
Bend3, Hsd17b10, Hprt1, Rnf135, Calhm1, Kcnj12, C9, Tp63, Defa5, Tp73, Ssbp1, Vwa1, Tp53bp1, Mbl1, Kcnn4, Icam5, Golga2, Aqp4, Pkd2l1, Zfp777, Lrrc8c, Micu1, Kctd19, Thg1l, Aqp2,
Kcnd3, Kcna7, Kctd13, Gria3, Mat2a, Atl1, Kcnc2, Spast, Kctd5, Kctd2, Tp53, Pkm, Sigmar1, Ehd4, Pex5, Mcoln1, Rnf112, Nacc2, Aqp11, Kcnj2, Ninj1, Kcns3, Farsb, Prps2, Cryz,
Kctd17, Oxa1l, Dele1, RT1-Db1, Ube2m, Mif, Shmt1, Vasp, Kcns1, Sgtb, Ehd3, Kcng2, Cpsf7, Me1
